Organism: Homo sapiens
Source: DGIdb

Targets (41):
- ABCB1 (ATP binding cassette subfamily B member 1): PharmGKB
- ADGRL3 (adhesion G protein-coupled receptor L3): PharmGKB
- AKT1 (AKT serine/threonine kinase 1): PharmGKB
- ALDH1A1 (aldehyde dehydrogenase 1 family member A1): DTC
- BDNF (brain derived neurotrophic factor): PharmGKB
- CACNG2 (calcium voltage-gated channel auxiliary subunit gamma 2): PharmGKB
- CES1 (carboxylesterase 1): PharmGKB
- CHRM1 (cholinergic receptor muscarinic 1): TdgClinicalTrial
- CHRM2 (cholinergic receptor muscarinic 2): TdgClinicalTrial
- CHRM3 (cholinergic receptor muscarinic 3): TdgClinicalTrial
- CHRM4 (cholinergic receptor muscarinic 4): TdgClinicalTrial
- CHRM5 (cholinergic receptor muscarinic 5): TdgClinicalTrial
- COMT (catechol-O-methyltransferase): PharmGKB
- CRHR1 (corticotropin releasing hormone receptor 1): PharmGKB
- CYP1A2 (cytochrome P450 family 1 subfamily A member 2): DTC, PharmGKB
- CYP2B6 (cytochrome P450 family 2 subfamily B member 6): PharmGKB
- CYP2C19 (cytochrome P450 family 2 subfamily C member 19): FDA, PharmGKB
- CYP2C9 (cytochrome P450 family 2 subfamily C member 9): PharmGKB
- CYP2D6 (cytochrome P450 family 2 subfamily D member 6 (gene/pseudogene)): DTC, FDA
- CYP3A4 (cytochrome P450 family 3 subfamily A member 4): PharmGKB
- DDIT4 (DNA damage inducible transcript 4): PharmGKB
- DRD1 (dopamine receptor D1): DTC
- DRD3 (dopamine receptor D3): PharmGKB
- EPHX1 (epoxide hydrolase 1): PharmGKB
- FCHSD1 (FCH and double SH3 domains 1): PharmGKB
- GRIK2 (glutamate ionotropic receptor kainate type subunit 2): PharmGKB
- GRIK4 (glutamate ionotropic receptor kainate type subunit 4): PharmGKB
- HLA-A (major histocompatibility complex, class I, A): PharmGKB
- HRH1 (histamine receptor H1): inhibitor; DTC, GuideToPharmacology, TTD, TdgClinicalTrial
- HRH2 (histamine receptor H2): TdgClinicalTrial
- HTR1A (5-hydroxytryptamine receptor 1A): PharmGKB
- HTR2A (5-hydroxytryptamine receptor 2A): PharmGKB, TdgClinicalTrial
- HTR2B (5-hydroxytryptamine receptor 2B): TdgClinicalTrial
- HTR2C (5-hydroxytryptamine receptor 2C): TdgClinicalTrial
- KCNH2 (potassium voltage-gated channel subfamily H member 2): PharmGKB
- NEFM (neurofilament medium chain): PharmGKB
- OPRM1 (opioid receptor mu 1): PharmGKB
- RGS4 (regulator of G protein signaling 4): PharmGKB
- RPTOR (regulatory associated protein of MTOR complex 1): PharmGKB
- SLC6A2 (solute carrier family 6 member 2): inhibitor; ChEMBL, GuideToPharmacology, TEND, TdgClinicalTrial
- SLC6A4 (solute carrier family 6 member 4): inhibitor; GuideToPharmacology, PharmGKB, TEND, TdgClinicalTrial

Compound: DOXEPIN HYDROCHLORIDE
